Set: Sudan ebolavirus spike glycoprotein (gene: GP)
Species: Homo sapiens
Database: Enrichr library Virus-Host PPI P-HIPSTer 2020
Set type: human proteins that interact, or are predicted to interact, with a virus or viral protein
Resource: http://phipster.org/

Genes (138):
- PILRA (paired immunoglobin like type 2 receptor alpha)
- SUMO2 (small ubiquitin like modifier 2)
- SCN2B (sodium voltage-gated channel beta subunit 2)
- SPTA1 (spectrin alpha, erythrocytic 1)
- VARS1 (valyl-tRNA synthetase 1)
- PKN1 (protein kinase N1)
- ARHGAP17 (Rho GTPase activating protein 17)
- IGSF6 (immunoglobulin superfamily member 6)
- EP300 (EP300 lysine acetyltransferase)
- H3C1 (H3 clustered histone 1)
- HGS (hepatocyte growth factor-regulated tyrosine kinase substrate)
- H3-4 (H3.4 histone, cluster member)
- MSN (moesin)
- FTH1 (ferritin heavy chain 1)
- PPP2CB (protein phosphatase 2 catalytic subunit beta)
- SPTBN1 (spectrin beta, non-erythrocytic 1)
- TPM4 (tropomyosin 4)
- TPM3 (tropomyosin 3)
- ARHGAP42 (Rho GTPase activating protein 42)
- CEP162 (centrosomal protein 162)
- H2BC19P (H2B clustered histone 19, pseudogene)
- HSPA5 (heat shock protein family A (Hsp70) member 5)
- BAG3 (BAG cochaperone 3)
- CD4 (CD4 molecule)
- GSK3B (glycogen synthase kinase 3 beta)
- PIK3R3 (phosphoinositide-3-kinase regulatory subunit 3)
- HAPLN2 (hyaluronan and proteoglycan link protein 2)
- CSE1L (chromosome segregation 1 like)
- PLEC (plectin)
- CD101 (CD101 molecule)
- IL12B (interleukin 12B)
- ANXA11 (annexin A11)
- TAP2 (transporter 2, ATP binding cassette subfamily B member)
- PIK3R2 (phosphoinositide-3-kinase regulatory subunit 2)
- YWHAE (tyrosine 3-monooxygenase/tryptophan 5-monooxygenase activation protein epsilon)
- SCN3B (sodium voltage-gated channel beta subunit 3)
- MACF1 (microtubule actin crosslinking factor 1)
- HLA-DMA (major histocompatibility complex, class II, DM alpha)
- YWHAB (tyrosine 3-monooxygenase/tryptophan 5-monooxygenase activation protein beta)
- UBC (ubiquitin C)
- MEIS3 (Meis homeobox 3)
- SNX1 (sorting nexin 1)
- TPM1 (tropomyosin 1)
- LILRB1 (leukocyte immunoglobulin like receptor B1)
- CUL3 (cullin 3)
- GABRA4 (gamma-aminobutyric acid type A receptor subunit alpha4)
- TRIB3 (tribbles pseudokinase 3)
- THY1 (Thy-1 cell surface antigen)
- PIK3CA (phosphatidylinositol-4,5-bisphosphate 3-kinase catalytic subunit alpha)
- CDK2 (cyclin dependent kinase 2)
- FER (FER tyrosine kinase)
- SMAD3 (SMAD family member 3)
- ABI1 (abl interactor 1)
- Q6P2N6
- HOXA3 (homeobox A3)
- PPP2CA (protein phosphatase 2 catalytic subunit alpha)
- YWHAZ (tyrosine 3-monooxygenase/tryptophan 5-monooxygenase activation protein zeta)
- CTNNB1 (catenin beta 1)
- B2M (beta-2-microglobulin)
- SPTBN5 (spectrin beta, non-erythrocytic 5)
- OR51T1 (olfactory receptor family 51 subfamily T member 1)
- YWHAH (tyrosine 3-monooxygenase/tryptophan 5-monooxygenase activation protein eta)
- SOX15 (SRY-box transcription factor 15)
- RB1 (RB transcriptional corepressor 1)
- VSTM2B (V-set and transmembrane domain containing 2B)
- IFIT1 (interferon induced protein with tetratricopeptide repeats 1)
- PRPF40A (pre-mRNA processing factor 40A)
- PKNOX2 (PBX/knotted 1 homeobox 2)
- POU3F1 (POU class 3 homeobox 1)
- FN1 (fibronectin 1)
- ARHGEF4 (Rho guanine nucleotide exchange factor 4)
- RBL1 (RB transcriptional corepressor like 1)
- IL2 (interleukin 2)
- SRC (SRC proto-oncogene, non-receptor tyrosine kinase)
- TPM2 (tropomyosin 2)
- OR10H1 (olfactory receptor family 10 subfamily H member 1)
- DEDD (death effector domain containing)
- SIRPB2 (signal regulatory protein beta 2)
- OR4D9 (olfactory receptor family 4 subfamily D member 9)
- TRIM28 (tripartite motif containing 28)
- NPM1 (nucleophosmin 1)
- YWHAQ (tyrosine 3-monooxygenase/tryptophan 5-monooxygenase activation protein theta)
- VSTM4 (V-set and transmembrane domain containing 4)
- KIR3DL2 (killer cell immunoglobulin like receptor, three Ig domains and long cytoplasmic tail 2)
- NBR1 (NBR1 autophagy cargo receptor)
- TCERG1 (transcription elongation regulator 1)
- APOA4 (apolipoprotein A4)
- TLN1 (talin 1)
- PSMD1 (proteasome 26S subunit, non-ATPase 1)
- TRGV3 (T cell receptor gamma variable 3)
- ESR1 (estrogen receptor 1)
- PRC1 (protein regulator of cytokinesis 1)
- STX3 (syntaxin 3)
- APP (amyloid beta precursor protein)
- CUL2 (cullin 2)
- SFN (stratifin)
- APC (APC regulator of Wnt signaling pathway)
- H2AX (H2A.X variant histone)
- HSPA4 (heat shock protein family A (Hsp70) member 4)
- STAT3 (signal transducer and activator of transcription 3)
- ACTN1 (actinin alpha 1)
- GRB2 (growth factor receptor bound protein 2)
- RAD23B (RAD23 nucleotide excision repair protein B)
- EZR (ezrin)
- CD8A (CD8 subunit alpha)
- BRCA1 (BRCA1 DNA repair associated)
- RBL2 (RB transcriptional corepressor like 2)
- IGSF8 (immunoglobulin superfamily member 8)
- RHOA (ras homolog family member A)
- OR52E5 (olfactory receptor family 52 subfamily E member 5)
- SPTAN1 (spectrin alpha, non-erythrocytic 1)
- ARHGEF38 (Rho guanine nucleotide exchange factor 38)
- ATM (ATM serine/threonine kinase)
- TOM1L2 (target of myb1 like 2 membrane trafficking protein)
- STX2 (syntaxin 2)
- CD8B (CD8 subunit beta)
- MPZL3 (myelin protein zero like 3)
- YWHAG (tyrosine 3-monooxygenase/tryptophan 5-monooxygenase activation protein gamma)
- LILRB2 (leukocyte immunoglobulin like receptor B2)
- STAT1 (signal transducer and activator of transcription 1)
- CUL1 (cullin 1)
- CSNK2A1 (casein kinase 2 alpha 1)
- DAXX (death domain associated protein)
- CBL (Cbl proto-oncogene)
- GABRB1 (gamma-aminobutyric acid type A receptor subunit beta1)
- PTK2 (protein tyrosine kinase 2)
- HSPA8 (heat shock protein family A (Hsp70) member 8)
- PILRB (paired immunoglobin like type 2 receptor beta)
- KIR3DS1 (killer cell immunoglobulin like receptor, three Ig domains and short cytoplasmic tail 1)
- VCAM1 (vascular cell adhesion molecule 1)
- PBX1 (PBX homeobox 1)
- VPREB3 (V-set pre-B cell surrogate light chain 3)
- H2BW1 (H2B.W histone 1)
- PIK3R1 (phosphoinositide-3-kinase regulatory subunit 1)
- H4C1 (H4 clustered histone 1)
- MPZL1 (myelin protein zero like 1)
- UBD (ubiquitin like modifier D)
- SQSTM1 (sequestosome 1)
